AMP binding
Arabidopsis thaliana, Gene Ontology annotations

Binding to AMP, adenosine monophosphate.

Identifier: GO:0016208
Parent terms: is a adenyl ribonucleotide binding; is a anion binding; is a cation binding
Aspect: molecular function
Evidence codes: IBA biological aspect of ancestor; IEA electronic annotation; IPI physical interaction

Genes annotated directly (3):
- ACS (acetyl-CoA synthetase): enables, IEA
- AT5G14680 (Adenine nucleotide alpha hydrolases-like superfamily protein): enables, IBA
- AT3G01520 (Adenine nucleotide alpha hydrolases-like superfamily protein): enables, IPI with adenosine 5'-monophosphate PMID:25921306; IBA
